microRNA set: negative regulation of ruffle assembly (GO:1900028)
Species: Mus musculus
Database: miEAA, GO Annotations indirect mature

microRNAs (8):
mmu-miR-124-3p, mmu-miR-324-3p, mmu-miR-301b-3p, mmu-miR-7a-1-3p, mmu-miR-17-5p, mmu-miR-340-5p, mmu-miR-7a-2-3p, mmu-miR-30e-5p
